Relations of Homo sapiens SERPINF1 in MSigDB transcription factor motif sets, through Pathway Commons

SERPINF1 has its expression controlled by CEBPB; CEBPD; DDIT3; FOXA1; HNF4A; KLF12; MAX; MYC.